Organism: Macaca mulatta
Source: Gene Ontology annotations
Aspect: biological process
Evidence codes: IEA electronic annotation

Genes annotated directly (3):
- DMTN (dematin actin binding protein): involved in, IEA
- GDI1 (GDP dissociation inhibitor 1): involved in, IEA
- INPP5K (inositol polyphosphate-5-phosphatase K): involved in, IEA

GO term: negative regulation of protein targeting to membrane
Any process that decreases the frequency, rate or extent of the process of directing proteins towards a membrane, usually using signals contained within the protein.
Identifier: GO:0090315
Parent terms: is a negative regulation of cellular process; is a regulation of protein targeting to membrane; is a negative regulation of establishment of protein localization
Regulates: negatively regulates protein targeting to membrane
